Organism: Homo sapiens
Source: MSigDB 2026.2.Hs, KEGG MEDICUS pathways

Members (16):
DES, DSC1, DSC2, DSC3, DSG1, DSG2, DSG3, DSG4, DSP, JUP, KRT1, KRT2, PKP1, PKP2, PKP3, VIM

Gene list: KEGG_MEDICUS_REFERENCE_DESMOSOME_MATURATION
Pathway Definition from KEGG: DSC/DSG == DSC/DSG -> (PKP+JUP) -> DSP -> (KRT1/2,DES,VIM). Desmosome maturation. Pathway ID: N02008. Pathway type: Reference. Pathway class: nt06549 Cadherin signaling.
Exact source: N02008
